# PMC3196688-1755-8794-4-71-S3.DOC-0-metal Ion Homeostasis AT Up

Organism: Homo sapiens
Source: Enrichr library Rummagene signatures
Set type: gene sets mined from supplementary tables of open-access papers
Resource: https://rummagene.com/

Labelled up (48):
SLC22A4, CA8, CCR7, MCL1, CDKN1A, ADORA2A, TNFRSF1B, IL1A, SERPINA1, POU3F1, CCL3, GCH1, CYP27B1, SGMS1, ITGA2, CCL2, AQP9, ATP2A2, IL11, OSM, CCL5, SERPINE1, INHBA, CCN4, CCL3L1,
IL1B, IL2RA, CD55, NRP2, MAPKAPK2, WNT2, GNA15, PLAUR, EDN1, SOCS1, CHGA, NRG1, PTGS2, CCL18, SOCS3, CCL3L3, SAA2, TGM2, CCN1, SAA1, RHCG, DGKG, P2RY6

Study: PMC3196688
